Cell type: Mesodermal cell, Muscle
Species: Homo sapiens
Database: CellMarker 2.0
Cell Ontology: CL:0000222
Papers: iMyoblasts for ex vivo and in vivo investigations of human myogenesis and disease modeling. eLife 2022 (PMID 35076017)
Tissue: Muscle
Condition: normal

Marker genes (1):
- PDGFRA (platelet derived growth factor receptor alpha): experiment (PMID 35076017)
